# autosomal recessive nonsyndromic deafness 49

Organism: Danio rerio
Source: Alliance of Genome Resources disease annotations
Evidence codes: IEA electronic annotation

An autosomal recessive nonsyndromic deafness that is characterized by prelingual onset with moderate to profound, stable hearing loss and has material basis in mutation in the MARVELD2 gene on chromosome 5q13.

Associated genes (2):
- marveld2a (MARVEL domain containing 2a): implicated via orthology, IEA based on MARVELD2 (Hsa), Marveld2 (Mmu)
- marveld2b (MARVEL domain containing 2b): implicated via orthology, IEA based on MARVELD2 (Hsa), Marveld2 (Mmu)

Identifier: DOID:0110506
Synonyms: autosomal recessive deafness 49; AUTOSOMAL RECESSIVE NONSYNDROMIC HEARING LOSS 49; DFNB49; MARVELD2-RELATED CONDITION; MARVELD2-RELATED DISORDERS; neurosensory deafness, autosomal recessive 49
Parent terms: is a autosomal recessive nonsyndromic deafness
